Gene set: ELO2
Species: Saccharomyces cerevisiae
Database: YeastEnrichr library PPI Hubs BioGRID 2018
Set type: interaction partners of the named gene

Genes (81):
FET3, NHX1, SEC11, BST1, WBP1, PMP2, TNA1, YIL171W, POM33, TAT1, EMP47, COS4, SUR2, ERG11, CSG2, ERD1, MMP1, COS5, HXT1, TAT2, MMM1, TPO1, HXT9, TPO3, CDC14,
YPL264C, TSC13, ALG1, CHS7, NSG1, OLE1, EPT1, ATG8, ERG25, SWP1, GPI2, PUF2, ELO1, MAL31, SAC1, YHR140W, GAS5, CAN1, BSD2, AGP1, BFR1, AVT4, COS6, SSA1, ATG27,
SAM3, MCH1, YPC1, GPI8, ALG11, COS8, MAL11, YHL042W, SSA2, PER33, WHI3, POM34, ERV41, SSH1, HIP1, ERP5, SPC1, PMP3, PHO86, POL30, EMP24, CDC19, PMT7, DED1, DHH1,
VTH2, GAS4, AQY1, ATG9, SSB1, GAS3
